Organism: Caenorhabditis elegans
Source: WormEnrichr library GO Molecular Function GeneRIF Predicted zscore
Set type: genes predicted for the term from their co-expression with genes already linked to it

Genes (200):
glp-1, Y50D7A.8, znf-236, ani-1, pos-1, tra-2, emb-5, srgp-1, gei-6, sumv-1, F46B6.5, hsr-9, Y77E11A.7, F18A1.7, icp-1, larp-5, pak-2, pqn-87, F19B10.5, mre-11, ergo-1, ama-1, picc-1, F33E11.3, ifet-1,
lat-1, ZK688.5, B0511.12, pqe-1, sun-1, gex-5, pqn-59, sin-3, apc-17, athp-1, gla-3, Y48G1C.8, tlk-1, dock-11, fbxa-170, npp-8, zif-1, xpo-1, apr-1, tbp-1, F02E8.4, rif-1.1, mig-5, cam-1, arid-1,
jmjd-2, K12D12.5, npp-7, ppm-1.D, ubr-5, cpg-1, num-1, wago-1, sinh-1, mex-1, ima-2, npp-14, pzf-1, tbx-36, gld-4, ints-2, pqn-20, gon-4, cnk-1, wnk-1, mex-6, era-1, F26G1.1, plk-1, patr-1,
lin-36, kin-4, let-711, unc-40, C49F5.6, spn-4, C27C12.3, daf-18, pis-1, deps-1, unc-71, nos-1, meg-1, mex-5, W06B4.1, meg-3, npp-3, ttc-17, brf-1, dog-1, csb-1, C32D5.10, tcab-1, mcm-2, F55A12.5,
inx-14, F31F6.2, F56C9.10, bltp-2, neg-1, ints-7, fsn-1, maco-1, dagl-2, npp-10, tsct-2, meg-2, sup-17, marc-3, aka-1, rsa-2, uba-1, rict-1, rcor-1, pgap-1, mtm-3, F31F6.3, isw-1, ZK524.4, prp-8,
gld-3, crml-1, F48A11.4, mip-2, tol-1, trcs-2, szy-4, lag-1, puf-6, R05H10.3, C50F2.2, pup-2, wee-1.3, cip-2A, F33H2.2, rig-4, pole-1, sur-2, T11G6.5, dnj-5, sel-5, snrp-200, F41H10.3, C04B4.2, meg-4,
par-3, oops-1, dcap-2, puf-5, T09B9.1, npp-9, gls-1, F31F6.1, dpy-28, F23D12.2, gon-14, gsox-1, tpxl-1, tam-1, C50E3.5, mes-4, D1044.6, M01B12.4, K09E3.7, F26G5.1, tmem-131, ptr-2, vab-1, cyk-4, mcd-1,
orc-1, ZK616.5, cdc-25.1, egg-3, gyg-2, zyg-11, puf-7, mbk-2, attf-3, usip-1, lex-1, hmp-2, mrp-4, R06C7.2, sqv-5, hrpu-1, mask-1, gpd-1, zyg-9, C50B6.3, mes-1, trcs-1, ing-3, athp-2, W04A8.6

Gene list: mRNA binding (GO:0003729)
